Disease: Alzheimer's disease 2
Species: Xenopus laevis
Database: Alliance of Genome Resources disease annotations
Description: An Alzheimer's disease that is characterized by an association of the apolipoprotein E E4 allele.
Identifier: DOID:0110035
Synonyms: AD2; Alzheimer's Disease Type 2; Alzheimer Disease 2; Alzheimer Disease 2, Late-Onset; Alzheimer Disease Associated With Apoe4; Alzheimer disease associated with APOE E4
Parent terms: is a autosomal dominant disease; is a Alzheimer's disease
Evidence codes: IEA electronic annotation

Associated genes (2):
- apoe.L (apolipoprotein E L homeolog): implicated via orthology, IEA based on APOE (Hsa)
- apoe.S (apolipoprotein E S homeolog): implicated via orthology, IEA based on APOE (Hsa)
